Organism: Mus musculus
Source: Alliance of Genome Resources disease annotations
Evidence codes: IEA electronic annotation

Associated genes (1):
- Pde10a (phosphodiesterase 10A): implicated via orthology, IEA based on PDE10A (Hsa)

Disease: striatal degeneration 2
A multiple system atrophy characterized by hyperkinetic movements, mainly chorea, resulting from dysfunction of the basal ganglia that has material basis in heterozygous mutation in the PDE10A gene on chromosome 6q27.
Identifier: DOID:0060998
Synonyms: ADSD2; striatal degeneration, autosomal dominant 2
Parent terms: is a multiple system atrophy; is a Striatal Degeneration, Autosomal Dominant
